Hyoscyamus niger: curated Gene Ontology annotations
Source: UniProt-GOA
Evidence codes: IDA direct assay; IMP mutant phenotype; ISS sequence or structural similarity

2-oxoglutarate metabolic process (biological process, GO:0006103)
- H6H (Hyoscyamine 6-beta-hydroxylase): involved in, ISS

scopolamine biosynthetic process (biological process, GO:1900991)
- H6H: involved in, ISS

succinate metabolic process (biological process, GO:0006105)
- H6H: involved in, ISS

tropane alkaloid biosynthetic process (biological process, GO:0009710)
- CYP80F1 (Littorine mutase/monooxygenase): involved in, IDA PMID:16720272; involved in, IMP PMID:16720272

6-beta-hydroxyhyoscyamine epoxidase activity (molecular function, GO:0047594)
- H6H: enables, ISS

hyoscyamine (6S)-dioxygenase activity (molecular function, GO:0047998)
- H6H: enables, ISS

iron ion binding (molecular function, GO:0005506)
- H6H: enables, ISS

monooxygenase activity (molecular function, GO:0004497)
- CYP80F1: enables, IDA PMID:16720272; enables, IMP PMID:16720272
